abnormal ductus venosus topology
Mus musculus, Mouse Genome Informatics, Mammalian Phenotype annotations of single-gene genotypes

aberrant position or orientation of the embryonic connection between the portal vein and inferior vena cava formed by the left umbilical vein that allows oxygenated blood to bypass the developing liver during the time when this connection is normally open; this normally closes during develpment to adulthood

Identifier: MP:0013874
Synonyms: abnormal ductus venosus position
Parent terms: is a abnormal ductus venosus morphology

Genes whose perturbation gives this phenotype (5):
- Setd5 (SET domain containing 5): Setd5<tm1a(EUCOMM)Wtsi>/Setd5<+>
- B9d2 (B9 protein domain 2): B9d2<tm1a(EUCOMM)Wtsi>/B9d2<tm1a(EUCOMM)Wtsi>
- Brd2 (bromodomain containing 2): Brd2<em1(IMPC)Wtsi>/Brd2<em1(IMPC)Wtsi>
- Morc2a (microrchidia 2A): Morc2a<em1(IMPC)Wtsi>/Morc2a<em1(IMPC)Wtsi>
- Kifbp (kinesin family binding protein): Kifbp<tm1a(KOMP)Wtsi>/Kifbp<tm1a(KOMP)Wtsi>
